# oogenesis (GO:0048477)

Organism: Caenorhabditis elegans
Source: WormEnrichr library Coexpression Predicted GO Biological Process 2018
Set type: genes predicted for the term from their co-expression with genes already linked to it

Genes (117):
meg-1, ced-2, sqv-5, orc-1, tbp-1, srdf-3, pie-1, npp-19, cec-10, nse-1, puf-6, npp-22, gon-14, dvc-1, F52B5.2, cdc-48.1, cdc-25.1, F40F8.11, vps-39, ptr-2, hxk-1, rnp-8, abi-1, cpna-3, cye-1,
usp-46, gpd-1, exo-3, puf-3, chk-1, pgm-3, meg-4, ooc-3, cgh-1, meg-2, gla-3, ima-1, zipt-7.1, cpb-3, mex-5, meg-3, tdpt-1, snpc-1.2, rpt-1, air-1, hop-1, usip-1, rpn-5, T12C9.7, gld-3,
act-2, samp-1, rad-51, lin-54, gpd-4, cas-2, chin-1, ima-2, icp-1, marc-3, mut-7, zwl-1, apx-1, ran-3, fem-3, oma-2, sun-1, nasp-2, atx-3, ifet-1, wee-1.3, sup-17, pzf-1, zif-1, zyg-11,
pgap-1, tsp-12, swah-1, K12D12.5, cyb-2.2, mei-1, mes-1, edc-3, tbc-2, glp-1, such-1, dscc-1, spn-4, ari-1.4, pos-1, ced-3, plk-1, rbg-3, ztf-8, nos-1, ZK973.1, C04B4.2, rcor-1, aka-1, inx-14,
fsn-1, npp-9, daf-18, zipt-2.4, mex-1, cyb-2.1, hpr-17, puf-5, mre-11, rga-3, pup-2, cpg-1, inx-22, scc-1, nish-1, mex-6, zipt-11
